positive regulation of aconitate hydratase activity (GO:1904234)
Mus musculus, miEAA, GO Annotations indirect mature

microRNAs (6):
- mmu-miR-1896
- mmu-miR-3064-5p
- mmu-miR-3085-3p
- mmu-miR-3087-3p
- mmu-miR-3113-5p
- mmu-miR-3470b
